Gene list: Calcium Regulation in the Cardiac Cell(Mus musculus)
Species: Mus musculus (genes given as human orthologs)
Database: Harmonizome dataset WikiPathways Pathways 2014
Link: http://www.wikipathways.org/instance/WP553_r80276
Set type: pathway

Genes (143):
- ADCY1 (adenylate cyclase 1)
- ADCY2 (adenylate cyclase 2)
- ADCY3 (adenylate cyclase 3)
- ADCY4 (adenylate cyclase 4)
- ADCY5 (adenylate cyclase 5)
- ADCY6 (adenylate cyclase 6)
- ADCY7 (adenylate cyclase 7)
- ADCY8 (adenylate cyclase 8)
- ADCY9 (adenylate cyclase 9)
- ADRA1A (adrenoceptor alpha 1A)
- ADRA1B (adrenoceptor alpha 1B)
- ADRA1D (adrenoceptor alpha 1D)
- ADRB1 (adrenoceptor beta 1)
- ADRB2 (adrenoceptor beta 2)
- ADRB3 (adrenoceptor beta 3)
- ANXA6 (annexin A6)
- ARRB1 (arrestin beta 1)
- ARRB2 (arrestin beta 2)
- ATP1A4 (ATPase Na+/K+ transporting subunit alpha 4)
- ATP1B1 (ATPase Na+/K+ transporting subunit beta 1)
- ATP1B2 (ATPase Na+/K+ transporting subunit beta 2)
- ATP1B3 (ATPase Na+/K+ transporting subunit beta 3)
- ATP2A2 (ATPase sarcoplasmic/endoplasmic reticulum Ca2+ transporting 2)
- ATP2A3 (ATPase sarcoplasmic/endoplasmic reticulum Ca2+ transporting 3)
- ATP2B1 (ATPase plasma membrane Ca2+ transporting 1)
- ATP2B2 (ATPase plasma membrane Ca2+ transporting 2)
- ATP2B3 (ATPase plasma membrane Ca2+ transporting 3)
- CACNA1A (calcium voltage-gated channel subunit alpha1 A)
- CACNA1B (calcium voltage-gated channel subunit alpha1 B)
- CACNA1C (calcium voltage-gated channel subunit alpha1 C)
- CACNA1D (calcium voltage-gated channel subunit alpha1 D)
- CACNA1E (calcium voltage-gated channel subunit alpha1 E)
- CACNA1S (calcium voltage-gated channel subunit alpha1 S)
- CACNB1 (calcium voltage-gated channel auxiliary subunit beta 1)
- CACNB3 (calcium voltage-gated channel auxiliary subunit beta 3)
- CALR (calreticulin)
- CAMK1 (calcium/calmodulin dependent protein kinase I)
- CAMK2A (calcium/calmodulin dependent protein kinase II alpha)
- CAMK2B (calcium/calmodulin dependent protein kinase II beta)
- CAMK2D (calcium/calmodulin dependent protein kinase II delta)
- CAMK2G (calcium/calmodulin dependent protein kinase II gamma)
- CAMK4 (calcium/calmodulin dependent protein kinase IV)
- CASQ1 (calsequestrin 1)
- CASQ2 (calsequestrin 2)
- CHRM1 (cholinergic receptor muscarinic 1)
- CHRM2 (cholinergic receptor muscarinic 2)
- CHRM3 (cholinergic receptor muscarinic 3)
- CHRM4 (cholinergic receptor muscarinic 4)
- CHRM5 (cholinergic receptor muscarinic 5)
- FKBP1A (FKBP prolyl isomerase 1A)
- GJA1 (gap junction protein alpha 1)
- GJA10 (gap junction protein alpha 10)
- GJA3 (gap junction protein alpha 3)
- GJA4 (gap junction protein alpha 4)
- GJA5 (gap junction protein alpha 5)
- GJA8 (gap junction protein alpha 8)
- GJB1 (gap junction protein beta 1)
- GJB2 (gap junction protein beta 2)
- GJB3 (gap junction protein beta 3)
- GJB4 (gap junction protein beta 4)
- GJB5 (gap junction protein beta 5)
- GJB6 (gap junction protein beta 6)
- GJC1 (gap junction protein gamma 1)
- GJC2 (gap junction protein gamma 2)
- GJD2 (gap junction protein delta 2)
- GNA11 (G protein subunit alpha 11)
- GNAI1 (G protein subunit alpha i1)
- GNAI2 (G protein subunit alpha i2)
- GNAI3 (G protein subunit alpha i3)
- GNAO1 (G protein subunit alpha o1)
- GNAQ (G protein subunit alpha q)
- GNAS (GNAS complex locus)
- GNAZ (G protein subunit alpha z)
- GNB1 (G protein subunit beta 1)
- GNB2 (G protein subunit beta 2)
- GNB3 (G protein subunit beta 3)
- GNB4 (G protein subunit beta 4)
- GNB5 (G protein subunit beta 5)
- GNG11 (G protein subunit gamma 11)
- GNG12 (G protein subunit gamma 12)
- GNG13 (G protein subunit gamma 13)
- GNG2 (G protein subunit gamma 2)
- GNG3 (G protein subunit gamma 3)
- GNG4 (G protein subunit gamma 4)
- GNG5 (G protein subunit gamma 5)
- GNG7 (G protein subunit gamma 7)
- GNG8 (G protein subunit gamma 8)
- GNGT1 (G protein subunit gamma transducin 1)
- GRK4 (G protein-coupled receptor kinase 4)
- GRK5 (G protein-coupled receptor kinase 5)
- GRK6 (G protein-coupled receptor kinase 6)
- ITPR1 (inositol 1,4,5-trisphosphate receptor type 1)
- ITPR2 (inositol 1,4,5-trisphosphate receptor type 2)
- ITPR3 (inositol 1,4,5-trisphosphate receptor type 3)
- KCNB1 (potassium voltage-gated channel subfamily B member 1)
- KCNJ3 (potassium inwardly rectifying channel subfamily J member 3)
- KCNJ5 (potassium inwardly rectifying channel subfamily J member 5)
- PKIA (cAMP-dependent protein kinase inhibitor alpha)
- PKIB (cAMP-dependent protein kinase inhibitor beta)
- PKIG (cAMP-dependent protein kinase inhibitor gamma)
- PLCB3 (phospholipase C beta 3)
- PRKACA (protein kinase cAMP-activated catalytic subunit alpha)
- PRKACB (protein kinase cAMP-activated catalytic subunit beta)
- PRKAR1A (protein kinase cAMP-dependent type I regulatory subunit alpha)
- PRKAR1B (protein kinase cAMP-dependent type I regulatory subunit beta)
- PRKAR2A (protein kinase cAMP-dependent type II regulatory subunit alpha)
- PRKAR2B (protein kinase cAMP-dependent type II regulatory subunit beta)
- PRKCA (protein kinase C alpha)
- PRKCB (protein kinase C beta)
- PRKCD (protein kinase C delta)
- PRKCE (protein kinase C epsilon)
- PRKCG (protein kinase C gamma)
- PRKCH (protein kinase C eta)
- PRKCQ (protein kinase C theta)
- PRKCZ (protein kinase C zeta)
- PRKD1 (protein kinase D1)
- RGS1 (regulator of G protein signaling 1)
- RGS10 (regulator of G protein signaling 10)
- RGS11 (regulator of G protein signaling 11)
- RGS14 (regulator of G protein signaling 14)
- RGS16 (regulator of G protein signaling 16)
- RGS17 (regulator of G protein signaling 17)
- RGS18 (regulator of G protein signaling 18)
- RGS19 (regulator of G protein signaling 19)
- RGS2 (regulator of G protein signaling 2)
- RGS20 (regulator of G protein signaling 20)
- RGS3 (regulator of G protein signaling 3)
- RGS4 (regulator of G protein signaling 4)
- RGS5 (regulator of G protein signaling 5)
- RGS6 (regulator of G protein signaling 6)
- RGS7 (regulator of G protein signaling 7)
- RGS9 (regulator of G protein signaling 9)
- RYR1 (ryanodine receptor 1)
- RYR2 (ryanodine receptor 2)
- RYR3 (ryanodine receptor 3)
- SFN (stratifin)
- SLC8A1 (solute carrier family 8 member A1)
- SLC8A3 (solute carrier family 8 member A3)
- YWHAB (tyrosine 3-monooxygenase/tryptophan 5-monooxygenase activation protein beta)
- YWHAE (tyrosine 3-monooxygenase/tryptophan 5-monooxygenase activation protein epsilon)
- YWHAG (tyrosine 3-monooxygenase/tryptophan 5-monooxygenase activation protein gamma)
- YWHAH (tyrosine 3-monooxygenase/tryptophan 5-monooxygenase activation protein eta)
- YWHAZ (tyrosine 3-monooxygenase/tryptophan 5-monooxygenase activation protein zeta)
